HEC59
Homo sapiens, Harmonizome dataset CCLE Cell Line Gene CNV Profiles

cell line derived from endometrium (Cancer Cell Line Encyclopedia)

Set type: cell line
Association: gene-cell line associations by copy number variation of gene across cell lines
Measurement: copy number variation by microarray

High copy number (59):
- SPMAP2 (sperm microtubule associated protein 2)
- OPCML (opioid binding protein/cell adhesion molecule like)
- CHN2 (chimerin 2)
- NOP53 (NOP53 ribosome biogenesis factor)
- SNORD23 (small nucleolar RNA, C/D box 23)
- PTPRM (protein tyrosine phosphatase receptor type M)
- RFPL4A (ret finger protein like 4A)
- USP25 (ubiquitin specific peptidase 25)
- LINGO2 (leucine rich repeat and Ig domain containing 2)
- STK10 (serine/threonine kinase 10)
- DYNC2I1 (dynein 2 intermediate chain 1)
- ARB2A (ARB2 cotranscriptional regulator A)
- CEP72 (centrosomal protein 72)
- NAT8B (N-acetyltransferase 8B (putative, gene/pseudogene))
- SNX29P2 (sorting nexin 29 pseudogene 2)
- KATNIP (katanin interacting protein)
- ADGRB3 (adhesion G protein-coupled receptor B3)
- SPAG16 (sperm associated antigen 16)
- SHLD2 (shieldin complex subunit 2)
- FRY (FRY microtubule binding protein)
- CCNY (cyclin Y)
- CEP170 (centrosomal protein 170)
- GPR158 (G protein-coupled receptor 158)
- ALMS1P1 (ALMS1 pseudogene 1)
- PLCB1 (phospholipase C beta 1)
- RPTOR (regulatory associated protein of MTOR complex 1)
- FBXW8 (F-box and WD repeat domain containing 8)
- RABGAP1L (RAB GTPase activating protein 1 like)
- CALHM3 (calcium homeostasis modulator 3)
- TGFBR2 (transforming growth factor beta receptor 2)
- CASTOR1 (cytosolic arginine sensor for mTORC1 subunit 1)
- TBC1D10A (TBC1 domain family member 10A)
- LOC100134868 (uncharacterized LOC100134868)
- OSM (oncostatin M)
- LIF (LIF interleukin 6 family cytokine)
- HORMAD2 (HORMA domain containing 2)
- CALHM1 (calcium homeostasis modulator 1)
- NEURL1 (neuralized E3 ubiquitin protein ligase 1)
- SF3A1 (splicing factor 3a subunit 1)
- FAM182A (family with sequence similarity 182 member A)
- B3GALT2 (beta-1,3-galactosyltransferase 2)
- LSAMP (limbic system associated membrane protein)
- GAP43 (growth associated protein 43)
- FAM74A1 (family with sequence similarity 74 member A1)
- NEU4 (neuraminidase 4)
- MIR3134 (microRNA 3134)
- SPATA31A1 (SPATA31 subfamily A member 1)
- CEACAM16 (CEA cell adhesion molecule 16, tectorial membrane component)
- MET (MET proto-oncogene, receptor tyrosine kinase)
- DNAJB8 (DnaJ heat shock protein family (Hsp40) member B8)
- GATA2 (GATA binding protein 2)
- DNAJB8-AS1 (DNAJB8 antisense RNA 1)
- BCL3 (BCL3 transcription coactivator)
- CBLC (Cbl proto-oncogene C)
- EEFSEC (eukaryotic elongation factor, selenocysteine-tRNA specific)
- D2HGDH (D-2-hydroxyglutarate dehydrogenase)
- CFH (complement factor H)
- MYO18B (myosin XVIIIB)
- GAL3ST2 (galactose-3-O-sulfotransferase 2)

Low copy number (256):
FBN1, PRIM2, MAVS, ZNF679, TRPC3, CHD6, MYO1E, SULF1, VCAN, KHDRBS2, PSG9, SOX5, UCHL1, NSUN7, DCAF4L1, PHOX2B, SLC30A9, SHISA3, TMEM33, BEND4, SPANXN1, GUF1, YIPF7, PDS5A, LOC401127,
LIAS, UGDH, CHGB, LOC643406, PROKR2, PCNA-AS1, TMEM230, PCNA, CHRNA9, MIR4802, TRMT6, GNPDA2, WDR19, RPL9, RFC1, LOC344967, GPCPD1, LINC01433, ADRA1D, SLC23A2, PRNT, PRND, PRNP, BMP2, APBB2,
CRLS1, MCM8, LRRN4, KLF3-AS1, KLHL5, KLB, SMIM14, UGDH-AS1, RHOH, SHLD1, GABRG1, HAO1, TMX4, LINC00658, PTTG2, MIR103A2, MIR103B2, PANK2, OR2T5, TLR6, MIR574, KLF3, FAM114A1, TLR10, GABRA2,
MIR4801, CDS2, PGM2, RELL1, DCDC2, TGM6, SNORD119, ZNF343, SNRPB, ATP8A1, SNORD56, SNORD86, SNORD57, NOP56, MIR1292, SNORD110, SNORA51, PCED1A, CPXM1, TMEM239, C20orf141, DDRGK1, SLC4A11, CAMK2D, FASTKD5,
UBOX5, AVP, UBOX5-AS1, OXT, GNRH2, MRPS26, TLR1, LOC284344, GFRA4, PDYN, FERMT1, RNF24, SMOX, N4BP2, LZTS3, ITPA, VPS16, CENPB, SPEF1, MYLK2, TPX2, ADAM33, CDC25B, AP5S1, UBE2K,
TGM3, MIR3193, ID1, ATRN, IDH3B, DNAAF9, EBF4, ADISSP, HCK, DUSP15, BCL2L1, FOXS1, COX4I2, ARAP2, SIGLEC1, HM13-AS1, STK35, LOC100289473, SIRPA, PCNX2, RASSF2, SIRPG, PTPRA, CCM2L, HSPA12B,
SMIM20, MCTS2, TMC2, TM9SF4, HM13, LINC00028, PDRG1, TTLL9, POFUT1, PLAGL2, TSPYL3, XKR7, MIR3192, NWD2, POLR3F, RBBP9, SMIM26, SEC23B, PRSS3P2, LOC100272216, COMMD7, GTF2H2C, GTF2H2C_2, SLC34A2, GRXCR1,
RBM47, TBC1D1, FKBP1A, FAM110A, RAD21L1, REM1, DEFB124, ANAPC4, SOD3, MIR573, SEPSECS, TMEM156, SIRPD, DEFB123, DEFB119, LINC00851, DZANK1, KAT14, ZNF133, PET117, SCP2D1, LOC100270804, LINC00652, PGCKA1, POTEG,
NSFL1C, SIRPB2, FKBP1A-SDCBP2, SDCBP2-AS1, SDCBP2, RBPJ, SNPH, SEL1L3, TMEM74B, PSMF1, ZCCHC4, PI4K2B, SEPSECS-DT, DEFB121, DEFB122, OTOR, SNRPB2, MIR4275, DEFB118, MGME1, OVOL2, SCP2D1-AS1, SLIT2-IT1, GUSBP3, C20orf203,
MAPRE1, KIF3B, LIMCH1, ASXL1, MIR548O2, C20orf202, SLC52A3, LOC100505912, PACRGL, BPIFB2, BPIFA4P, BPIFA2, BPIFB6, BPIFB3, LOC100130264, SNORD17, SNX5, LOC149950, TBC1D19, TCF15, SRXN1, CCKAR, BPIFA1, BPIFB1, MIR218-1,
LGI2, DNMT3B, BFSP1, DSTN, DHX15, STIM2
